# sensory neuron axon guidance

Organism: Danio rerio
Source: FishEnrichr library Phenotype GeneRIF Predicted zscore
Set type: genes predicted for the term from their co-expression with genes already linked to it

Genes (92):
- actn3a (actinin alpha 3a)
- arxa (aristaless related homeobox a)
- atp1a2a (ATPase Na+/K+ transporting subunit alpha 2a)
- bhlhe22 (basic helix-loop-helix family, member e22)
- boc (BOC cell adhesion associated, oncogene regulated)
- cav3 (caveolin 3)
- cdh2 (cadherin 2, type 1, N-cadherin (neuronal))
- cdon (cell adhesion associated, oncogene regulated)
- chrnd (cholinergic receptor nicotinic delta subunit)
- col11a2 (collagen, type XI, alpha 2)
- col18a1a (collagen type XVIII alpha 1 chain a)
- col1a1a (collagen, type I, alpha 1a)
- col1a1b (collagen, type I, alpha 1b)
- col2a1a (collagen, type II, alpha 1a)
- col4a5 (collagen type IV alpha 5 chain)
- col4a6 (collagen, type IV, alpha 6)
- egfl6 (EGF like domain multiple 6)
- epha4a (eph receptor A4a)
- evx2 (even-skipped homeobox 2)
- ewsr1a (EWS RNA binding protein 1a)
- fbn3 (fibrillin 3)
- fgfr2 (fibroblast growth factor receptor 2)
- flot2a (flotillin 2a)
- fras1 (Fraser extracellular matrix complex subunit 1)
- frem1b (Fras1 related extracellular matrix 1b)
- frem2a (FRAS1 related extracellular matrix 2a)
- frem3 (Fras1 related extracellular matrix 3)
- fzd2 (frizzled class receptor 2)
- gatm (glycine amidinotransferase (L-arginine:glycine amidinotransferase))
- gja2 (gap junction protein, alpha 2)
- gli1 (GLI family zinc finger 1)
- gli2a (GLI family zinc finger 2a)
- gli2b (GLI family zinc finger 2b)
- gsk3ba (glycogen synthase kinase 3 beta, genome duplicate a)
- hmcn2 (hemicentin 2)
- igf2bp1 (insulin like growth factor 2 mRNA binding protein 1)
- isl2a (ISL LIM homeobox 2a)
- itga8 (integrin subunit alpha 8)
- itgav (integrin subunit alpha V)
- itgb1a (integrin subunit beta 1a)
- jam3b (junctional adhesion molecule 3b)
- lama5 (laminin subunit alpha 5)
- lamb1a (laminin subunit beta 1a)
- lrp5 (low density lipoprotein receptor-related protein 5)
- mab21l1 (mab-21-like 1)
- macf1a (microtubule actin crosslinking factor 1a)
- mdka (midkine a)
- mef2ca (myocyte enhancer factor 2ca)
- meis1b (Meis homeobox 1 b)
- meis3 (myeloid ecotropic viral integration site 3)
- myh10 (myosin, heavy chain 10, non-muscle)
- myhz2 (myosin, heavy polypeptide 2, fast muscle specific)
- mylpfa (myosin light chain, phosphorylatable, fast skeletal muscle a)
- myo18aa (myosin XVIIIAa)
- myo1b (myosin IB)
- ngs (notochord granular surface)
- notch3 (notch receptor 3)
- nr2e1 (nuclear receptor subfamily 2, group E, member 1)
- nr2f1a (nuclear receptor subfamily 2, group F, member 1a)
- nr2f2 (nuclear receptor subfamily 2, group F, member 2)
- ntn2 (netrin 2)
- otpb (orthopedia homeobox b)
- pou3f2b (POU class 3 homeobox 2b)
- ptch1 (patched 1)
- ptch2 (patched 2)
- rapsn (receptor-associated protein of the synapse, 43kD)
- robo2 (roundabout, axon guidance receptor, homolog 2 (Drosophila))
- rpl5a (ribosomal protein L5a)
- sema3aa (sema domain, immunoglobulin domain (Ig), short basic domain, secreted, (semaphorin) 3Aa)
- sfrp2 (secreted frizzled-related protein 2)
- shox (shox homeobox)
- six3b (SIX homeobox 3b)
- slc6a5 (solute carrier family 6 member 5)
- slit3 (slit homolog 3 (Drosophila))
- smyd1a (SET and MYND domain containing 1a)
- smyd1b (SET and MYND domain containing 1b)
- smyhc1 (slow myosin heavy chain 1)
- sox5 (SRY-box transcription factor 5)
- sox9a (SRY-box transcription factor 9a)
- sptan1 (spectrin alpha, non-erythrocytic 1)
- stac3 (SH3 and cysteine rich domain 3)
- tfap2a (transcription factor AP-2 alpha)
- thbs4b (thrombospondin 4b)
- tmod4 (tropomodulin 4 (muscle))
- tnni2a.4 (troponin I type 2a (skeletal, fast), tandem duplicate 4)
- tnnt3a (troponin T type 3a (skeletal, fast))
- top2b (DNA topoisomerase II beta)
- vdac2 (voltage-dependent anion channel 2)
- vsx1 (visual system homeobox 1 homolog, chx10-like)
- vsx2 (visual system homeobox 2)
- vwa2 (von Willebrand factor A domain containing 2)
- znf503 (zinc finger protein 503)
